# Atg12 transferase activity

Organism: Rattus norvegicus
Source: Gene Ontology annotations
Aspect: molecular function
Evidence codes: ISO sequence orthology; ISS sequence or structural similarity

Catalysis of the transfer of ATG12 from one protein to another via the reaction X-ATG12 + Y = Y-ATG12 + X, where both X-ATG12 and Y-ATG12 are covalent linkages.

Genes annotated directly (2):
- Atg10 (autophagy related 10): enables, ISO
- Atg3 (autophagy related 3): enables, ISS; ISO

Identifier: GO:0019777
Parent terms: is a ubiquitin-like protein transferase activity
Child terms with annotated genes: Atg12 conjugating enzyme activity (1)
